Transcription factor: ZNF836 (zinc finger protein 836)
Species: Homo sapiens
Database: ChEA3 tissue library, urinary
Content: genes co-expressed with the factor in samples of this tissue

Co-expressed genes (300):
ZNF808, ZNF528, RP11-255H23.2, ZNF91, ZNF708, ZNF160, ZNF626, REL, BAZ2B, ZNF493, CCSER1, HLA-DQA1, RP11-420A21.1, SOS1, ZNF611, KRABD5, ZNF254, TRIM13, GDAP2, TET2, TSHZ2, CHD9, ZNF600, ZNF43, NAALADL2,
USF3, ARAP2, ZNF846, INO80D, ZNF616, AAK1, ZNF33BP1, RABGAP1L, ZNF28, ZNF586, ZNF321P, FRG1KP, BLTP1, ZNF610, FSIP2, RP11-351O1.3, USP34, TMEM154, IKZF2, ARID1B, NFAT5, ZNF439, ZNF880, ZNF700, POC1B,
VPS13C, FRYL, ZNF141, ARHGAP32, SIDT1, SCAF11, NPAP1, MINDY2, SESTD1, AGO4, CLOCK, AP000769.1, SPG11, ZNF292, RPL9P30, DGKH, OMG, CARINH, ZNF280D, CACNA1D, ARID2, RP11-269G24.8, ZNF441, BNIP3P8, TIGD1,
KB-1562D12.3, PBX1, ZNF525, RP11-829H16.5, ZNF440, RP11-22B10.3, LPP, ATF7IP, RP11-332O19.2, ZMYM2, ZNF350, COX6CP14, ZNF561, ACTR3C, OR7A19P, HNRNPRP1, ENTPD3, NF1, ZNF562, RP11-255H23.5, ZNF253, DNAJB14, AC091492.2, RP11-1023L17.1, LNPEP,
MAML3, MAST4, MTCYBP23, RP11-453N18.1, BBIP1, FRY, INTS6, ASH1L, CYP19A1, ZNF320, POU5F2, GPR18, ZNF75BP, TANC2, ZNF480, SPDYE16, SERINC5, LONP2, PPP1R11P2, ZBED6, BNIP3P25, RP5-1049G16.4, ZNF816, RC3H1, ELK4,
SYNRG, ZNF83, ATOSA, RUFY2, FNTA, SDR42E1, POF1B, ZDHHC20, RP11-274B21.1, MAPK10, TULP4, ARFGEF1, BNIP3P39, IKZF3, LCOR, KLHL28, CRIPTOP5, RP11-705C15.2, TC2N, ZNF175, INPP4B, ZNF717, ATP8B1, NOTCH2NLA, SLC68A2P,
ZNF69, ZNF552, MCTP2, POGLUT1, PSMD10P1, BNIP3P26, ZNF436, ZNF841, ZNF264, MTND5P32, RP11-393I2.2, CENPUP2, CLEC2D, ZNF654, ZNF737, NDUFS5P1, TMC7, TBL1XR1, PFN1P2, ZNF33A, RP11-351O1.4, AHR, GCNT4, ADAM32, SPDYE10,
ADGB, ATAD2B, ZBTB1, ICA1, ST3GAL5, MBD5, PGAP1, TOGARAM1, CMYA5, EEF1DP3, RWDD4P1, CROT, TRIM38, DDX3P1, ARL4AP1, SGPL1, VPS13B, GCSAML, ADAM10, RASA2, TBX3, KATNBL1, KMT2C, KLHL24, ZNF701,
ARFGEF3, RP11-454F8.2, RP11-507K12.1, BNIP3P10, ABRA, ZNF66, TMEM168, SPDYE8, ZNF564, TRERF1, SKIL, MLH3, DSPP, ZKSCAN1, RP11-269G24.7, ANKRD50, MTND5P26, AVL9, SMG1P1, COX5BP3, B4GALNT2, ITSN2, DDX3P2, USP31, FAM111A,
RP11-74D7.1, ZNF551, MAP3K5, OXR1, ZNF587B, TPM3P9, BRWD1P3, LRRN3, SZT2, TMEM87B, BNIP3P24, DMP1, SMG1, FRK, RP11-123C21.2, ZNF682, IRAG2, TRAK1, STX6, RP11-556O9.3, DDI2, DDHD1, AC013410.1, RP11-44F21.4, NIPAL2,
ASXL2, CNOT6L, DLEU1, SLITRK6, RP1-95L4.2, SORL1, TBCK, SCYL3, ZNF417, MKLN1, BICRAL, ZNF252P, RNASEL, LPAR6, RP11-539G18.1, AC006461.2, SFT2D2, AC009060.1, RP11-16O13.1, IPO5P1, INSYN2A, BRAF, RP11-512G4.1, FOXP1, ETV6,
DPRXP4, AC008746.5, RP11-493E3.1, USP6NL, RP11-115C21.4, CTD-2062A1.2, ZNF577, SPDYE3, CFAP44, LRRTM2, AC007000.10, HSD17B2, ANKMY1, MARK3P1, RP11-550A18.1, CASP8, APOL6, RP11-124L9.2, DENND2D, ZNF433, SAMD12, ZNF799, NCOA3, AC005154.8, ZNF107
